SRSF7 (serine and arginine rich splicing factor 7)
Homo sapiens, ChIP-Atlas target genes

Method: ChIP-seq peaks within 1 kb of the transcription start site, averaged over public experiments; at most 1,000 genes are listed

Genes ranked by mean peak score (276):
MTRNR2L8, EIF1, TOP3B, MRPL40, HIRA, FUS, MTRNR2L2, ACTB, SLC44A1, SCML1, FTH1, ADARB1, H3-3B, ABCC6, RAB36, MANF, MAT2A, STX16, CRKL, RPL3, GTF2H2C_2, GTF2H2C, PSMF1, EIF4A3, UBE2S,
SCARB1, ATXN2L, PSMD8, GTF2H2, CHID1, CEBPB, ODC1, XRN2, HSPE1-MOB4, HSPE1, HSPD1, H4C15, H4C14, PCIF1, SLC35H1, H3C2, PRMT5, DHRS4L2, ANKRD36, TFDP1, NBN, PPP1R15B, ATF3, KAT7, ETV4,
MRPL44, YWHAB, SERPINB9, NOMO3, NOMO2, HEATR5A, C14orf119, ACIN1, FAM241B, NCOA3, HIPK1, EEF2, NOMO1, H1-4, ANKRD36B, AIF1L, GLUL, TMEM41A, H4C11, DYRK1A, BMI1, RUVBL1, NUBP1, MTHFD2, EEFSEC,
DDX1, ANKRD36C, TAF1B, ARHGAP22, PEX3, METTL9, ADAT2, DHRS4L1, TNFSF9, MED23, SLC7A5, CFL2, SCFD1, HNRNPAB, SPATC1L, CASC3, KRCC1, PDE4DIP, ENOSF1, ACYP2, SLC38A2, FAM53C, CDK5RAP1, CDC25C, RPS15A,
SNRPB, HSPA1B, H2BC14, H2BC13, H2AC14, H2AC13, SDC4, NBPF1, H4C12, TMEM242, RGPD8, RGPD6, RGPD5, IQSEC3, ZNF451, UBC, CTNNB1, AAR2, STK4, H1-2, CFL1, NSFL1C, IDE, TMSB10, TINF2,
MAVS, PEX39, PCK2, NRL, GOPC, FIBCD1, STRN3, CHMP4A, AP4S1, SDF2L1, FNDC3B, DYNC2I2, KIAA1586, FAM227B, DTWD1, DNAJA1, ATF4, APTX, ZNF148, SRSF11, SEPTIN5, PSMG3, MOB4, DPY19L4, TNFAIP3,
SLX1B, SLX1A, POLR3E, MTF2, MIA2, BOLA2B, BOLA2, YPEL1, PDXDC1, NOP9, HMGCS1, DHRS1, DCAF11, SAV1, IPO4, CAMTA1, MTCH2, MIS12, DERL2, CPPED1, RBCK1, ERAP1, CYP27A1, DYNLRB1, ZNF780A,
VEGFA, ZNF74, SRSF6, LDHA, DDAH2, TTC32, UTP18, RPS28, NDUFA7, MBTD1, MBLAC1, HDDC2, BOLA2-SMG1P6, SMG1, SERINC3, PPIL2, GORASP2, EIF3CL, EIF3C, ANKRD46, SLC13A5, FAM133B, CSNK2A1, STARD3, KIF5B,
UBFD1, FOXJ3, EARS2, CRYM, C10orf88, TMEM230, TFRC, DCP1B, CSE1L, BROX, AIDA, SLC35B1, ROMO1, NFS1, DTD2, WTAP, VRK2, SOD2, GDF5, CEP250, CCT7, ZC3H6, UBE2V1, TMEM170A, TIGD1,
SLC25A13, SCAND1, LOC389831, EIF4E2, CLTC, KLHL11, FAM177A1, RBM25, AGK, SPTAN1, PPP1R3E, IMPDH2, TACO1, RTL10, GNB1L, FBXW2, CDCP1, TP53BP2, HAUS4, AP1AR, PDRG1, RTEL1, LIMS1, IFNGR1, TAB2,
RMDN2, PKP4, H3C15, H3C14, FEM1B, CCDC148, BLCAP, QTMAN, APMAP, OLA1, HOMEZ, TRRAP, TOMM34, RABGGTA, BIRC6, UBE2L3, SLC24A1, SDCBP2, OAZ1, INTS14, TRIM44, TRIM25, PGS1, NUDT19, FBXO33,
TGFBI
